astral microtubule (GO:0000235)
Mus musculus, miEAA, GO Annotations indirect mature

microRNAs (11):
- mmu-miR-7b-5p
- mmu-miR-301b-3p
- mmu-miR-425-5p
- mmu-miR-15a-5p
- mmu-miR-541-5p
- mmu-miR-181a-5p
- mmu-miR-466a-3p
- mmu-miR-200a-3p
- mmu-miR-200b-3p
- mmu-miR-136-5p
- mmu-miR-466d-3p
